Gene list: Penile Diseases
Species: Homo sapiens
Database: Harmonizome dataset CTD Gene-Disease Associations
Link: http://ctdbase.org/detail.go?type=disease&acc=MESH:D010409
Set type: disease
Association: gene-disease associations by manual literature curation
Measurement: association by literature curation

Genes (19):
POMC INPP5E ATRX FOS TH DRD2 TAC1 PRL MAPK3 MAPK1 CREB1 DRD3 GABRB1 PENK BCL2 NPY DRD1 BDNF GRIA1
